# TCFL5

Organism: Homo sapiens
Source: miEAA, miRTarBase mature

microRNAs (5):
- hsa-miR-331-3p
- hsa-miR-16-5p
- hsa-miR-192-5p
- hsa-miR-193b-3p
- hsa-miR-215-5p
